# Rad17 RFC-like complex

Organism: Homo sapiens
Source: Gene Ontology annotations
Aspect: cellular component
Evidence codes: IBA biological aspect of ancestor; IEA electronic annotation; IPI physical interaction

A pentameric protein complex related to replication factor C, which loads a trimeric complex of checkpoint proteins (known as the checkpoint clamp or 9-1-1 complex) onto DNA at damage sites; functions in DNA damage cell cycle checkpoints. In Schizosaccharomyces pombe the subunits are known as Rad17, Rfc2, Rfc3, Rfc4, and Rfc5, while in Saccharomyces cerevisiae the subunits are known as Rad24p, Rfc2p, Rfc3p, Rfc4p, and Rfc5p.

Genes annotated directly (5):
- RAD17 (RAD17 checkpoint clamp loader component): part of, IPI PMID:14624239; IEA; IBA
- RFC4 (replication factor C subunit 4): part of, IPI PMID:14624239
- RFC3 (replication factor C subunit 3): part of, IPI PMID:14624239
- RFC2 (replication factor C subunit 2): part of, IPI PMID:14624239
- RFC5 (replication factor C subunit 5): part of, IPI PMID:14624239

Identifier: GO:0031389
Synonyms: Rad17-RFC; Rad17-RLC; Rad24p RFC-like complex; RFC (Rad17)
Parent terms: is a protein-containing complex; part of chromosome
